# histiocytoma

Organism: Mus musculus
Source: Alliance of Genome Resources disease annotations
Evidence codes: IEA electronic annotation

A neoplasm containing HISTIOCYTES. Important forms include BENIGN FIBROUS HISTIOCYTOMA; and MALIGNANT FIBROUS HISTIOCYTOMA.

Associated genes (1):
- Klrk1 (killer cell lectin-like receptor subfamily K, member 1): implicated via orthology, IEA based on Klrk1 (Rno)

Further genes annotated to more specific terms (4):
- Creb1 (cAMP responsive element binding protein 1)
- Mfhas1 (malignant fibrous histiocytoma amplified sequence 1)
- Mtap (methylthioadenosine phosphorylase)
- Ppargc1a (peroxisome proliferative activated receptor, gamma, coactivator 1 alpha)

Identifier: DOID:4231
Synonyms: histiocytomas
Parent terms: is a connective tissue benign neoplasm; is a Fibrous Tissue Neoplasms
Child terms with annotated genes: malignant fibrous histiocytoma (2); fibrous histiocytoma (2)
